# GOBP_SPERMIDINE_BIOSYNTHETIC_PROCESS

Organism: Mus musculus
Source: MSigDB 2026.2.Mm, GO biological process

spermidine biosynthetic process

Members (5):
Odc1, Amd2, Srm, Paox, Amd1

Exact source: GO:0008295
